Organism: Homo sapiens
Source: DGIdb

Targets (9):
- EHMT2 (euchromatic histone lysine methyltransferase 2): DTC
- CHRM1 (cholinergic receptor muscarinic 1): inhibitor; ChEMBL, GuideToPharmacology, TEND, TTD, TdgClinicalTrial
- CHRM2 (cholinergic receptor muscarinic 2): inhibitor; GuideToPharmacology
- DRD1 (dopamine receptor D1): DTC
- CHRM5 (cholinergic receptor muscarinic 5): inhibitor; GuideToPharmacology
- TAS2R9 (taste 2 receptor member 9): agonist; GuideToPharmacology
- CHRM3 (cholinergic receptor muscarinic 3): inhibitor; GuideToPharmacology
- CHRM4 (cholinergic receptor muscarinic 4): inhibitor; GuideToPharmacology
- CYP2D6 (cytochrome P450 family 2 subfamily D member 6 (gene/pseudogene)): DTC

Compound: PIRENZEPINE
